Organism: Homo sapiens
Source: miEAA, HMDD precursor

microRNAs (21):
- hsa-mir-129-1
- hsa-mir-129-2
- hsa-mir-130b
- hsa-mir-142
- hsa-mir-145
- hsa-mir-146a
- hsa-mir-146b
- hsa-mir-150
- hsa-mir-155
- hsa-mir-193b
- hsa-mir-202
- hsa-mir-21
- hsa-mir-29a
- hsa-mir-29b-1
- hsa-mir-29b-2
- hsa-mir-30a
- hsa-mir-30b
- hsa-mir-31
- hsa-mir-503
- hsa-mir-92a-1
- hsa-mir-92a-2

microRNA set: Scleroderma, Systemic
